Organism: Caenorhabditis elegans
Source: WormBase phenotype annotations (part 3 of 7)

Genes whose perturbation gives this phenotype, continued:
- scc-1: (RNAi) WBPaper00004722; (RNAi) WBPaper00006395; (RNAi) WBPaper00024925; 2 more
- car-1: (RNAi) WBPaper00004402; (RNAi) WBPaper00006395; (RNAi) WBPaper00024497; 3 more
- bicd-1: (allele) WBPaper00035598
- rde-3: (RNAi) WBPaper00024925
- his-45: (RNAi) WBPaper00006395; (RNAi) WBPaper00024497; (RNAi) WBPaper00025054; 2 more
- cyp-31A2: (RNAi) WBPaper00005599; (RNAi) WBPaper00006395; (RNAi) WBPaper00024497; 2 more
- atp-4 (ATP synthase-coupling factor 6, mitochondrial): (RNAi) WBPaper00005654; (RNAi) WBPaper00025054
- vhp-1: (RNAi) WBPaper00029258
- sec-5: (allele) WB:WBVar00250436; (RNAi) WBPaper00025054
- pmt-1 (Phosphoethanolamine N-methyltransferase 1): (RNAi) WBPaper00004651; (RNAi) WBPaper00005654
- T27C4.7: (RNAi) WBPaper00024925; (RNAi) WBPaper00029258
- byn-1: (RNAi) WBPaper00005654; (RNAi) WBPaper00036429
- T04G9.7: (RNAi) WBPaper00024497
- par-2: (RNAi) WBPaper00005654; (RNAi) WBPaper00006395; (RNAi) WBPaper00025054; 3 more
- trap-2 (Translocon-associated protein subunit beta): (RNAi) WBPaper00005654
- ceh-60: (RNAi) WBPaper00027756
- T10B5.3 (Small-subunit processome Utp12 domain-containing protein;Utp12 domain-containing protein): (RNAi) WBPaper00005599; (RNAi) WBPaper00005654; (RNAi) WBPaper00006395; 5 more
- mdt-30: (RNAi) WBPaper00004403; (RNAi) WBPaper00005654; (RNAi) WBPaper00006395; 1 more
- cua-1: (allele) WBPaper00050460
- abcf-1: (RNAi) WBPaper00025054
- tmem-131: (RNAi) WBPaper00004651; (RNAi) WBPaper00027135
- glp-1: (allele) WBPaper00001008; (allele) WBPaper00040544; (RNAi) WBPaper00004651; 8 more
- tba-4: (RNAi) WBPaper00006395; (RNAi) WBPaper00025054; (RNAi) WBPaper00046120
- his-55 (Histone H3): (RNAi) WBPaper00006395; (RNAi) WBPaper00025054
- sam-4: (RNAi) WBPaper00005654; (RNAi) WBPaper00006395; (RNAi) WBPaper00024497; 1 more
- pigb-1: (RNAi) WBPaper00005654
- sea-2: (RNAi) WBPaper00006395
- ham-3: (allele) WBPaper00049018; (RNAi) WBPaper00027756
- pyk-1 (Pyruvate kinase): (RNAi) WBPaper00024497; (RNAi) WBPaper00025054
- mcm-6: (RNAi) WBPaper00005599; (RNAi) WBPaper00005654; (RNAi) WBPaper00006395; 4 more
- his-37: (RNAi) WBPaper00006395; (RNAi) WBPaper00025054; (RNAi) WBPaper00029258
- rog-1: (RNAi) WBPaper00029182
- hal-2: (RNAi) WBPaper00004403; (RNAi) WBPaper00025054
- rho-1: (RNAi) WBPaper00025054; (RNAi) WBPaper00028408
- math-33: (allele) WBPaper00041782; (RNAi) WBPaper00037682
- neg-1: (allele) WBPaper00046960; (RNAi) WBPaper00005654; (RNAi) WBPaper00006395; 2 more
- glb-12: (RNAi) WBPaper00005654; (RNAi) WBPaper00006395
- stu-12: (allele) WBPaper00003120
- col-131 (Col_cuticle_N domain-containing protein): (RNAi) WBPaper00004651
- set-23: (allele) WBPaper00030864
- asd-2: (RNAi) WBPaper00029258; (RNAi) WBPaper00064339
- snr-3: (RNAi) WBPaper00005654; (RNAi) WBPaper00006395; (RNAi) WBPaper00024497; 4 more
- pfd-6: (RNAi) WBPaper00004402; (RNAi) WBPaper00006395; (RNAi) WBPaper00025054; 1 more
- gpb-1: (RNAi) WBPaper00004576; (RNAi) WBPaper00005654; (RNAi) WBPaper00006395; 5 more
- mlt-11: (RNAi) WBPaper00006395; (RNAi) WBPaper00025054
- C56A3.8: (RNAi) WBPaper00029258
- Y61A9LA.10: (RNAi) WBPaper00005654; (RNAi) WBPaper00006395; (RNAi) WBPaper00025054
- let-60: (RNAi) WBPaper00024497; (RNAi) WBPaper00027756
- lis-1: (RNAi) WBPaper00004403; (RNAi) WBPaper00004895; (RNAi) WBPaper00005654; 2 more
- ubc-9: (allele) WBPaper00045390; (RNAi) WBPaper00004651; (RNAi) WBPaper00005654; 7 more
- lipt-1: (RNAi) WBPaper00024497; (RNAi) WBPaper00024925; (RNAi) WBPaper00029258
- mnp-1: (RNAi) WBPaper00029258
- C15F1.5: (allele) WB:WBVar00088065
- hpo-12: (RNAi) WBPaper00006395
- lron-9: (RNAi) WBPaper00029258
- ath-1: (RNAi) WBPaper00024497
- dnc-5: (RNAi) WBPaper00025054
- H06I04.3: (RNAi) WBPaper00004651; (RNAi) WBPaper00025054
- mrpl-30: (RNAi) WBPaper00005654
- snrp-3: (RNAi) WBPaper00005654; (RNAi) WBPaper00025054
- spv-1: (allele) WBPaper00046221; (RNAi) WBPaper00005654; (RNAi) WBPaper00024497; 2 more
- gly-2: (RNAi) WBPaper00004402; (RNAi) WBPaper00045573
- rol-3: (RNAi) WBPaper00006395
- ptp-4A2: (RNAi) WBPaper00044312
- san-1: (RNAi) WBPaper00024925
- Y51A2A.4: (RNAi) WBPaper00025054
- glb-4: (RNAi) WBPaper00005654; (RNAi) WBPaper00006395
- gfm-1: (RNAi) WBPaper00005654
- smu-1: (allele) WBPaper00042427; (RNAi) WBPaper00036244
- rae-1: (RNAi) WBPaper00025054; (RNAi) WBPaper00006202; (RNAi) WBPaper00044312; 1 more
- ndx-4: (RNAi) WBPaper00005654; (RNAi) WBPaper00025054
- F55A11.1: (RNAi) WBPaper00003608
- K07A12.5: (RNAi) WBPaper00004402; (RNAi) WBPaper00004540; (RNAi) WBPaper00006395; 2 more
- ints-6: (RNAi) WBPaper00005654; (RNAi) WBPaper00006395; (RNAi) WBPaper00025054; 1 more
- pabp-2: (RNAi) WBPaper00004402; (RNAi) WBPaper00005599; (RNAi) WBPaper00006395; 4 more
- ceh-100: (RNAi) WBPaper00024925
- rpl-23A.1: (RNAi) WBPaper00025054; (RNAi) WBPaper00029258; (RNAi) WBPaper00028381
- act-5: (RNAi) WBPaper00004403; (RNAi) WBPaper00025054
- skr-1: (allele) WBPaper00032114; (RNAi) WBPaper00004540; (RNAi) WBPaper00005654; 6 more
- metl-17 (Methyltransferase-like protein 17, mitochondrial): (RNAi) WBPaper00024925
- T06E4.5: (RNAi) WBPaper00006317
- noah-2: (RNAi) WBPaper00006395; (RNAi) WBPaper00025054
- C32D5.8: (RNAi) WBPaper00006395
- rpl-37.1: (RNAi) WBPaper00004403; (RNAi) WBPaper00025054
- twk-31 (Potassium channel domain-containing protein): (RNAi) WBPaper00006395
- F17H10.1: (RNAi) WBPaper00004651
- ruvb-1: (RNAi) WBPaper00005599; (RNAi) WBPaper00005654; (RNAi) WBPaper00006395; 3 more
- vha-3: (RNAi) WBPaper00006395
- prpf-4: (RNAi) WBPaper00025054; (RNAi) WBPaper00024925; (RNAi) WBPaper00005380; 2 more
- abu-14: (RNAi) WBPaper00005654
- F40G12.10: (RNAi) WBPaper00024497
- eif-3.I (Eukaryotic translation initiation factor 3 subunit I;Serine-threonine kinase receptor-associated protein): (RNAi) WBPaper00025054
- dhhc-6: (RNAi) WBPaper00029258
- myo-1: (RNAi) WBPaper00006395; (RNAi) WBPaper00025054
- lars-1: (RNAi) WBPaper00004403; (RNAi) WBPaper00005654; (RNAi) WBPaper00025054
- C28A5.t2: (RNAi) WBPaper00006395; (RNAi) WBPaper00004947; (RNAi) WBPaper00027135; 1 more
- ash-2: (allele) WBPaper00038409; (RNAi) WBPaper00025054; (RNAi) WBPaper00029258
- F46B6.9: (RNAi) WBPaper00024497
- his-50: (RNAi) WBPaper00006395; (RNAi) WBPaper00025054
- sas-5: (allele) WBPaper00038325; (RNAi) WBPaper00004540; (RNAi) WBPaper00005654; 3 more
- hsp-1: (RNAi) WBPaper00004540; (RNAi) WBPaper00024497; (RNAi) WBPaper00044312
- cyb-2.2: (RNAi) WBPaper00004540; (RNAi) WBPaper00005599; (RNAi) WBPaper00006395; 2 more
- cbp-1: (allele) WBPaper00026863; (RNAi) WBPaper00006395; (RNAi) WBPaper00005101; 1 more
- dpy-28: (RNAi) WBPaper00005654; (RNAi) WBPaper00006395; (RNAi) WBPaper00032450
- noah-1: (RNAi) WBPaper00004651; (RNAi) WBPaper00004402; (RNAi) WBPaper00006395; 1 more
- nduf-9: (RNAi) WBPaper00005654; (RNAi) WBPaper00006395; (RNAi) WBPaper00025054
- nduf-6 (putative NADH dehydrogenase): (RNAi) WBPaper00004402; (RNAi) WBPaper00006395; (RNAi) WBPaper00024497; 3 more
- exos-4.1 (Putative exosome complex component RRP41): (RNAi) WBPaper00005599; (RNAi) WBPaper00024877
- emb-9: (RNAi) WBPaper00005194; (RNAi) WBPaper00056424
- mff-2: (RNAi) WBPaper00024925; (RNAi) WBPaper00036429
- nduf-11: (RNAi) WBPaper00005654; (RNAi) WBPaper00006395; (RNAi) WBPaper00024497; 1 more
- C29E4.12: (RNAi) WBPaper00004403; (RNAi) WBPaper00025054
- rpl-8 (Large ribosomal subunit protein uL2): (RNAi) WBPaper00004540; (RNAi) WBPaper00005654; (RNAi) WBPaper00006395; 1 more
- mdt-15: (RNAi) WBPaper00005654; (RNAi) WBPaper00042082
- rps-21 (Small ribosomal subunit protein eS21): (RNAi) WBPaper00004403; (RNAi) WBPaper00025054
- K05C4.2: (RNAi) WBPaper00029258
- cyk-1: (RNAi) WBPaper00004403; (RNAi) WBPaper00005654; (RNAi) WBPaper00006395; 4 more
- fln-1: (RNAi) WBPaper00005654; (RNAi) WBPaper00024200
- hrpf-2: (RNAi) WBPaper00004651
- C35A11.4: (RNAi) WBPaper00004651
- lam-2: (RNAi) WBPaper00004651; (RNAi) WBPaper00005654; (RNAi) WBPaper00006395; 2 more
- ubq-2: (RNAi) WBPaper00004403; (RNAi) WBPaper00025054
- cchl-1: (RNAi) WBPaper00025054; (RNAi) WBPaper00024925
- trpa-1: (RNAi) WBPaper00004651
- vbh-1: (RNAi) WBPaper00004651; (RNAi) WBPaper00025054; (RNAi) WBPaper00033079; 1 more
- rpl-21: (RNAi) WBPaper00004403; (RNAi) WBPaper00025054; (RNAi) WBPaper00044312
- B0412.7: (RNAi) WBPaper00004403; (RNAi) WBPaper00006395
- Y92C3B.4: (RNAi) WBPaper00029258
- lelo-2: (RNAi) WBPaper00006395
- F14H3.6: (RNAi) WBPaper00029258
- ife-3 (Eukaryotic translation initiation factor 4E-3): (RNAi) WBPaper00024497; (RNAi) WBPaper00025054; (RNAi) WBPaper00024925; 2 more
- ceh-45: (RNAi) WBPaper00025054
- mter-4: (RNAi) WBPaper00064339
- F56C9.12: (allele) WBPaper00032269; (RNAi) WBPaper00004651; (RNAi) WBPaper00024497; 2 more
- snap-29: (allele) WB:WBVar00251006; (RNAi) WBPaper00006395
- sdha-2: (RNAi) WBPaper00005599
- exos-7 (Ribosomal RNA-processing protein 42): (RNAi) WBPaper00006395; (RNAi) WBPaper00025054
- C55A6.11: (RNAi) WBPaper00025054
- W06E11.1: (RNAi) WBPaper00005599; (RNAi) WBPaper00005654
- his-3: (RNAi) WBPaper00006395; (RNAi) WBPaper00024497; (RNAi) WBPaper00025054; 1 more
- rpn-8: (RNAi) WBPaper00004402; (RNAi) WBPaper00005553; (RNAi) WBPaper00006395; 3 more
- nlp-55 (Neuropeptide-Like Protein): (RNAi) WBPaper00006395
- smrd-1: (RNAi) WBPaper00024497
- C25H3.14 (Acyl-coenzyme A thioesterase 13): (RNAi) WBPaper00024925
- rpl-36: (RNAi) WBPaper00004403; (RNAi) WBPaper00006395; (RNAi) WBPaper00025054; 1 more
- abc-1: (allele) WBPaper00003120
- ima-1: (RNAi) WBPaper00005654
- R119.3 (DeHydrogenases, Short chain): (RNAi) WBPaper00024925
- col-62: (RNAi) WBPaper00004651
- tbcd-1: (RNAi) WBPaper00004651; (RNAi) WBPaper00005599; (RNAi) WBPaper00025054
- chp-1: (RNAi) WBPaper00004402; (RNAi) WBPaper00006395; (RNAi) WBPaper00025054; 2 more
- casy-1: (RNAi) WBPaper00025054
- erh-1: (RNAi) WBPaper00024200
- K09E4.1: (RNAi) WBPaper00029258; (RNAi) WBPaper00036244
- F30A10.13: (RNAi) WBPaper00024497
- nmy-1: (RNAi) WBPaper00005654; (RNAi) WBPaper00044312
- mig-5: (RNAi) WBPaper00005599; (RNAi) WBPaper00005654; (RNAi) WBPaper00024497; 4 more
- sars-2: (RNAi) WBPaper00025054
- gasr-8: (RNAi) WBPaper00036429
- aars-2: (RNAi) WBPaper00004402; (RNAi) WBPaper00006395; (RNAi) WBPaper00025054
- trr-1: (RNAi) WBPaper00013412; (RNAi) WBPaper00027756; (RNAi) WBPaper00028369
- pfk-1.1: (RNAi) WBPaper00004651; (RNAi) WBPaper00025054
- alh-4: (RNAi) WBPaper00005654
- rrn-1.2: (RNAi) WBPaper00004540
- hsp-110: (RNAi) WBPaper00005599; (RNAi) WBPaper00005654
- cox-6C: (RNAi) WBPaper00024497; (RNAi) WBPaper00029258
- inx-8: (RNAi) WBPaper00025054
- spk-1: (RNAi) WBPaper00004403; (RNAi) WBPaper00025054; (RNAi) WBPaper00004476
- nlp-48: (RNAi) WBPaper00036429
- msp-31 (Major sperm protein 19/31/40/45/50/51/53/59/61/65/81/113/142): (RNAi) WBPaper00006395
- unc-112: (RNAi) WBPaper00006395; (RNAi) WBPaper00025054; (RNAi) WBPaper00040284; 1 more
- klp-3: (RNAi) WBPaper00024200
- utp-20: (RNAi) WBPaper00025054
- mfsd-13.2: (RNAi) WBPaper00006395
- hlh-13: (RNAi) WBPaper00006395
- srd-27: (RNAi) WBPaper00006395
- psf-1: (RNAi) WBPaper00005654; (RNAi) WBPaper00006395; (RNAi) WBPaper00025054
- dnj-17: (RNAi) WBPaper00036244
- erd-2.2: (RNAi) WBPaper00028381
- mrps-35: (RNAi) WBPaper00025054
- zmp-1: (RNAi) WBPaper00044312
- W07E11.1: (RNAi) WBPaper00006395
- thoc-2: (allele) WBPaper00041209; (allele) WBPaper00044440; (RNAi) WBPaper00004651; 2 more
- crn-1: (RNAi) WBPaper00004402; (RNAi) WBPaper00004651; (RNAi) WBPaper00006395; 4 more
- sftb-2: (RNAi) WBPaper00025054; (RNAi) WBPaper00029258
- mes-6: (RNAi) WBPaper00005193
- cyp-31A3: (RNAi) WBPaper00006395
- tfg-1 (Protein tfg-1): (RNAi) WBPaper00004402; (RNAi) WBPaper00006395
- prp-39: (RNAi) WBPaper00036244
- gyg-1: (RNAi) WBPaper00024497; (RNAi) WBPaper00025054
- tor-2: (RNAi) WBPaper00024200
- K06A4.6: (RNAi) WBPaper00006395
- let-767: (RNAi) WBPaper00005654
- dcaf-13: (RNAi) WBPaper00005599; (RNAi) WBPaper00036429; (RNAi) WBPaper00044312
- sco-1: (RNAi) WBPaper00005654; (RNAi) WBPaper00006395; (RNAi) WBPaper00025054; 1 more
- sec-24.2: (RNAi) WBPaper00004651; (RNAi) WBPaper00005654; (RNAi) WBPaper00006395; 1 more
- hrpr-1: (RNAi) WBPaper00024309; (RNAi) WBPaper00025054
- fat-6: (RNAi) WBPaper00005654; (RNAi) WBPaper00031804
- pbs-1: (RNAi) WBPaper00005553; (RNAi) WBPaper00006395; (RNAi) WBPaper00025054
- rps-4 (Small ribosomal subunit protein eS4): (RNAi) WBPaper00025054
- srh-215: (RNAi) WBPaper00027756
- nhr-91: (RNAi) WBPaper00024370
- C03D6.1 (Piwi domain-containing protein): (RNAi) WBPaper00006395
- let-853: (allele) WB:WBVar00051402
- gsnl-1: (RNAi) WBPaper00044312
- fbxb-41: (RNAi) WBPaper00029258
- rps-19: (RNAi) WBPaper00006395
- prx-5: (RNAi) WBPaper00025054
- osta-2: (RNAi) WBPaper00004651
- rpn-6.1: (RNAi) WBPaper00004403; (RNAi) WBPaper00005553; (RNAi) WBPaper00006395; 2 more
- icmt-1: (RNAi) WBPaper00037682
- T24D1.3: (RNAi) WBPaper00005599
- mir-5552: (RNAi) WBPaper00029258
- C16A3.6: (RNAi) WBPaper00004403; (RNAi) WBPaper00005654; (RNAi) WBPaper00006395; 1 more
- C41D11.3: (RNAi) WBPaper00025054
- flp-24: (RNAi) WBPaper00024244
- rab-18 (Ras-related protein Rab-18): (RNAi) WBPaper00036244
- gid-7: (RNAi) WBPaper00004651; (RNAi) WBPaper00024874
- C53H9.2 (Large subunit GTPase 1 homolog): (RNAi) WBPaper00004402; (RNAi) WBPaper00006395; (RNAi) WBPaper00025054
- F52G2.3: (RNAi) WBPaper00029258
- egg-5: (RNAi) WBPaper00004402; (RNAi) WBPaper00005654; (RNAi) WBPaper00006395
- his-40: (RNAi) WBPaper00006395; (RNAi) WBPaper00025054
- sex-1: (allele) WBPaper00035459; (RNAi) WBPaper00005654; (RNAi) WBPaper00024497; 5 more
- eif-2A: (RNAi) WBPaper00005599
- cyb-3: (RNAi) WBPaper00004540; (RNAi) WBPaper00005599; (RNAi) WBPaper00005654; 4 more
- nhr-67: (allele) WBPaper00035106
- cfim-1: (RNAi) WBPaper00004651; (RNAi) WBPaper00029258; (RNAi) WBPaper00036244; 1 more
- rnp-2 (RRM domain-containing protein): (RNAi) WBPaper00036244
- unc-39 (Homeobox protein unc-39): (RNAi) WBPaper00024327
- npp-11: (RNAi) WBPaper00004402; (RNAi) WBPaper00006395; (RNAi) WBPaper00025054; 1 more
- chaf-2: (RNAi) WBPaper00025054; (RNAi) WBPaper00040574; (RNAi) WBPaper00064339
- akir-1: (RNAi) WBPaper00004651
- T25G3.3: (RNAi) WBPaper00004402; (RNAi) WBPaper00005599; (RNAi) WBPaper00006395; 2 more
- cyk-3: (RNAi) WBPaper00004403; (RNAi) WBPaper00005654; (RNAi) WBPaper00006395; 1 more
- fbf-2: (RNAi) WBPaper00027756; (RNAi) WBPaper00004396; (RNAi) WBPaper00027724
- gtnt-47 (Glycosyltransferase family 92 protein): (RNAi) WBPaper00013412
- Y71F9AM.9: (RNAi) WBPaper00004651
- F42A6.6 (Hikeshi-like N-terminal domain-containing protein;Hikeshi-like domain-containing protein): (RNAi) WBPaper00025054
- act-4: (RNAi) WBPaper00025054; (RNAi) WBPaper00024200
- pph-5: (RNAi) WBPaper00040142
- gcsh-2: (RNAi) WBPaper00004651
- memi-3: (RNAi) WBPaper00005599; (RNAi) WBPaper00024497; (RNAi) WBPaper00025054
- F52D10.2: (RNAi) WBPaper00037682
- F49C12.11: (RNAi) WBPaper00027756
- syp-1: (RNAi) WBPaper00004651; (RNAi) WBPaper00005599; (RNAi) WBPaper00044282
- dip-2: (RNAi) WBPaper00006395
- ikb-1: (RNAi) WBPaper00044312
- F59C6.12: (RNAi) WBPaper00025054
- gpd-3: (RNAi) WBPaper00004651; (RNAi) WBPaper00044312
- clpf-1: (RNAi) WBPaper00004403; (RNAi) WBPaper00024497; (RNAi) WBPaper00025054; 3 more
- skr-17: (RNAi) WBPaper00004651; (RNAi) WBPaper00024497; (RNAi) WBPaper00029258
- ndub-8: (RNAi) WBPaper00025054
- C52E4.7: (RNAi) WBPaper00036429
- sar-1: (RNAi) WBPaper00025163
- dsh-1: (RNAi) WBPaper00026633; (RNAi) WBPaper00033015; (RNAi) WBPaper00028381
- F52C6.2: (RNAi) WBPaper00024925
- let-363: (RNAi) WBPaper00025054
- algn-1: (RNAi) WBPaper00024925; (RNAi) WBPaper00045573
- rps-12: (RNAi) WBPaper00004403; (RNAi) WBPaper00025054; (RNAi) WBPaper00044312
- drh-3: (RNAi) WBPaper00024925; (RNAi) WBPaper00031057; (RNAi) WBPaper00031021; 1 more
- etfb-1: (RNAi) WBPaper00025054
- ada-2: (RNAi) WBPaper00004651; (RNAi) WBPaper00005599; (RNAi) WBPaper00006395; 5 more
- arp-1: (RNAi) WBPaper00005654; (RNAi) WBPaper00006395; (RNAi) WBPaper00025054; 1 more
- ceh-13 (Homeobox protein ceh-13): (RNAi) WBPaper00003508
- cpr-3: (RNAi) WBPaper00004651
- erd-2.1: (RNAi) WBPaper00028381
- Y92H12A.t1: (RNAi) WBPaper00005681
- syx-7: (RNAi) WBPaper00024497
- F56F11.4: (RNAi) WBPaper00024925; (RNAi) WBPaper00029258
- bet-1: (RNAi) WBPaper00024497; (RNAi) WBPaper00025054; (RNAi) WBPaper00029258
- T05G5.4: (RNAi) WBPaper00006395; (RNAi) WBPaper00025054
- copg-1: (RNAi) WBPaper00044312
- let-518: (allele) WBPaper00003985
- fnci-1: (RNAi) WBPaper00005599
- lelo-1: (RNAi) WBPaper00006395
- tost-1: (allele) WBPaper00056900; (RNAi) WBPaper00005599; (RNAi) WBPaper00005654; 2 more
- rbm-22: (RNAi) WBPaper00024497; (RNAi) WBPaper00025054; (RNAi) WBPaper00024925; 1 more
- lsm-8 (U6 snRNA-associated Sm-like protein LSm8): (RNAi) WBPaper00047010
- F54E7.11: (RNAi) WBPaper00004403; (RNAi) WBPaper00025054; (RNAi) WBPaper00044312
- dcp-66: (RNAi) WBPaper00004651; (RNAi) WBPaper00006395
- tln-1: (RNAi) WBPaper00004402; (RNAi) WBPaper00006395; (RNAi) WBPaper00024200
- C47E12.2: (RNAi) WBPaper00005599; (RNAi) WBPaper00005654; (RNAi) WBPaper00006395; 1 more
- cdk-11.1: (RNAi) WBPaper00004651; (RNAi) WBPaper00005736; (RNAi) WBPaper00027756; 1 more
- inx-21 (Innexin): (RNAi) WBPaper00024925
- 21ur-15611 (ncRNA): (allele) WBPaper00035194
- tufm-1: (RNAi) WBPaper00005654; (RNAi) WBPaper00025054
- kbp-3 (Kinetochore-binding protein 3): (RNAi) WBPaper00005599; (RNAi) WBPaper00005654; (RNAi) WBPaper00006395; 3 more
- anc-1: (RNAi) WBPaper00029258
- T05H4.11: (RNAi) WBPaper00025054
- gsto-1: (RNAi) WBPaper00006395
- R11.t2: (RNAi) WBPaper00036429
- attf-2: (RNAi) WBPaper00005599
- gogo-1: (RNAi) WBPaper00029258
- morc-1: (RNAi) WBPaper00005599
- F29B9.5: (RNAi) WBPaper00004651; (RNAi) WBPaper00006514; (RNAi) WBPaper00005337
- unc-116: (allele) WB:WBVar00241507; (RNAi) WBPaper00025176; (RNAi) WBPaper00024200
- C36E8.4: (RNAi) WBPaper00013420
- cal-2: (RNAi) WBPaper00005654
- hlh-27: (RNAi) WBPaper00006395
- pos-1 (RNA-binding protein pos-1): (RNAi) WBPaper00005654; (RNAi) WBPaper00004769; (RNAi) WBPaper00006395; 4 more
- sqt-3: (RNAi) WBPaper00006395
- hcp-1: (RNAi) WBPaper00003772
- hecd-1: (RNAi) WBPaper00004651
- rpl-17 (Large ribosomal subunit protein uL22): (RNAi) WBPaper00005654; (RNAi) WBPaper00006395; (RNAi) WBPaper00025054
- spc-1: (RNAi) WBPaper00024200
- K12H4.5: (RNAi) WBPaper00004403; (RNAi) WBPaper00005654; (RNAi) WBPaper00025054; 1 more
- srh-48: (RNAi) WBPaper00037682
- syp-5: (RNAi) WBPaper00024925
- pyr-1: (RNAi) WBPaper00005654
- sknr-1: (RNAi) WBPaper00006395
- rsa-1: (RNAi) WBPaper00005599; (RNAi) WBPaper00025054
- his-27: (RNAi) WBPaper00006395; (RNAi) WBPaper00025054
- ran-1 (GTP-binding nuclear protein ran-1): (RNAi) WBPaper00004403; (RNAi) WBPaper00005599; (RNAi) WBPaper00006395; 4 more
- C37C3.2: (RNAi) WBPaper00005654; (RNAi) WBPaper00006395
- his-38: (RNAi) WBPaper00006395; (RNAi) WBPaper00025054
- his-49: (RNAi) WBPaper00006395; (RNAi) WBPaper00025054
- zyg-9: (allele) WBPaper00030890; (RNAi) WBPaper00004651; (RNAi) WBPaper00005654; 5 more
- nlp-39: (RNAi) WBPaper00024497
- lpl-1: (RNAi) WBPaper00004651; (RNAi) WBPaper00005654; (RNAi) WBPaper00006395; 1 more
- ccdc-55: (RNAi) WBPaper00004540; (RNAi) WBPaper00004651; (RNAi) WBPaper00004403; 3 more
- Y41D4B.4: (RNAi) WBPaper00006395
- str-245: (RNAi) WBPaper00024497
- mnat-1: (RNAi) WBPaper00004651; (RNAi) WBPaper00025054
- mab-9: (RNAi) WBPaper00004651
- smc-5: (RNAi) WBPaper00005486
- F13C5.2: (RNAi) WBPaper00024497; (RNAi) WBPaper00029258
- F59E12.15: (RNAi) WBPaper00005654
- jmjd-4: (RNAi) WBPaper00004403; (RNAi) WBPaper00025054
- nspb-3: (RNAi) WBPaper00006395
- iglr-2: (RNAi) WBPaper00025054
- pap-1: (RNAi) WBPaper00005654; (RNAi) WBPaper00006395; (RNAi) WBPaper00025054
- hira-1: (RNAi) WBPaper00005599
- fkb-6: (RNAi) WBPaper00005599; (RNAi) WBPaper00024497; (RNAi) WBPaper00030836
- gex-3: (RNAi) WBPaper00004651; (RNAi) WBPaper00005654; (RNAi) WBPaper00006395; 3 more
- his-11: (RNAi) WBPaper00006395; (RNAi) WBPaper00025054
- ribo-1: (RNAi) WBPaper00005654; (RNAi) WBPaper00025054; (RNAi) WBPaper00042421; 1 more
- T15B7.1 (Fibrinogen C-terminal domain-containing protein): (RNAi) WBPaper00025054
- linc-109: (RNAi) WBPaper00004402; (RNAi) WBPaper00005194; (RNAi) WBPaper00006395; 3 more
- herd-1 (Edg1 TPR repeats region domain-containing protein): (RNAi) WBPaper00024925
- his-39: (RNAi) WBPaper00006395; (RNAi) WBPaper00025054
- ZC328.3: (RNAi) WBPaper00006395
- etr-1: (RNAi) WBPaper00005654; (RNAi) WBPaper00006395; (RNAi) WBPaper00024497; 3 more
- Y62F5A.11: (RNAi) WBPaper00029258; (RNAi) WBPaper00042082
- perm-3: (RNAi) WBPaper00025054; (RNAi) WBPaper00042060
- gldi-9: (RNAi) WBPaper00025054
- kin-10: (RNAi) WBPaper00004402; (RNAi) WBPaper00024497; (RNAi) WBPaper00025054; 8 more
- dmsr-3: (RNAi) WBPaper00025054
- flap-1 (Leucine-rich repeat flightless-interacting protein 2): (RNAi) WBPaper00029258
- ubxn-2: (RNAi) WBPaper00042369
- rplp-1: (RNAi) WBPaper00025054
- lin-53: (allele) WBPaper00040574; (RNAi) WBPaper00004402; (RNAi) WBPaper00006395; 9 more
- cul-3 (Cullin family profile domain-containing protein;Cullin neddylation domain-containing protein;Cullin-3): (RNAi) WBPaper00004651; (RNAi) WBPaper00025054; (RNAi) WBPaper00026821
- tbx-33: (RNAi) WBPaper00004403; (RNAi) WBPaper00005654; (RNAi) WBPaper00006395; 1 more
- ifg-1 (MIF4G domain-containing protein): (RNAi) WBPaper00005654; (RNAi) WBPaper00006395; (RNAi) WBPaper00026846; 2 more
- elt-3: (RNAi) WBPaper00025190
- wwp-1: (allele) WBPaper00031296; (RNAi) WBPaper00024497; (RNAi) WBPaper00025054; 3 more
- unc-11: (RNAi) WBPaper00004651; (RNAi) WBPaper00004402; (RNAi) WBPaper00024200
- M03F4.6: (RNAi) WBPaper00004651
- lec-9: (RNAi) WBPaper00004651
- ceh-81: (RNAi) WBPaper00036244
- fum-1: (RNAi) WBPaper00005654; (RNAi) WBPaper00006395; (RNAi) WBPaper00024269
- nbs-1: (RNAi) WBPaper00006395; (RNAi) WBPaper00044312
- C32D5.12: (RNAi) WBPaper00024497
- rplp-0: (RNAi) WBPaper00006395; (RNAi) WBPaper00064339
- pbs-2: (RNAi) WBPaper00004402; (RNAi) WBPaper00006395; (RNAi) WBPaper00025054; 3 more
- Y111B2A.35: (RNAi) WBPaper00013412
- uba-1: (allele) WBPaper00032030; (RNAi) WBPaper00004651; (RNAi) WBPaper00005654; 4 more
- elac-2: (RNAi) WBPaper00025054
- Y39G10AR.11: (RNAi) WBPaper00004651; (RNAi) WBPaper00026924
- his-68: (RNAi) WBPaper00004402; (RNAi) WBPaper00006395; (RNAi) WBPaper00025054
- rpl-5 (Large ribosomal subunit protein uL18): (RNAi) WBPaper00004540; (RNAi) WBPaper00005654; (RNAi) WBPaper00025054
- snpc-4: (allele) WBPaper00045999; (RNAi) WBPaper00004402; (RNAi) WBPaper00005194; 4 more
- kle-2: (RNAi) WBPaper00004403; (RNAi) WBPaper00005654; (RNAi) WBPaper00006395; 1 more
- goa-1: (RNAi) WBPaper00004402; (RNAi) WBPaper00027756; (RNAi) WBPaper00024200; 1 more
- trpl-5: (RNAi) WBPaper00025054
- ceh-20: (RNAi) WBPaper00006395; (RNAi) WBPaper00005629
- rab-7: (RNAi) WBPaper00004540; (RNAi) WBPaper00005654; (RNAi) WBPaper00006395; 9 more
- dpm-1: (RNAi) WBPaper00025054
- atp-5: (RNAi) WBPaper00005654; (RNAi) WBPaper00006395; (RNAi) WBPaper00025054
- sgo-1: (RNAi) WBPaper00005599; (RNAi) WBPaper00034684
- F25H5.9: (RNAi) WBPaper00024497
- vrk-1: (RNAi) WBPaper00005599; (RNAi) WBPaper00005654; (RNAi) WBPaper00006395; 4 more
- cul-1: (RNAi) WBPaper00004403; (RNAi) WBPaper00005654; (RNAi) WBPaper00006395; 5 more
- bcl-7: (RNAi) WBPaper00044312
- his-18: (RNAi) WBPaper00006395; (RNAi) WBPaper00025054
- glo-2: (allele) WBPaper00025094
- rpl-35: (RNAi) WBPaper00004403; (RNAi) WBPaper00006395; (RNAi) WBPaper00025054
- mps-1: (RNAi) WBPaper00006395
- gldi-4: (RNAi) WBPaper00004651
- F33D11.10: (RNAi) WBPaper00004402; (RNAi) WBPaper00005599; (RNAi) WBPaper00025054; 3 more
- snpc-1.1: (RNAi) WBPaper00005654; (RNAi) WBPaper00006395
- vha-8: (RNAi) WBPaper00005654; (RNAi) WBPaper00006395; (RNAi) WBPaper00006007; 2 more
- lin-40 (DIOX_N domain-containing protein;ELM2 domain-containing protein): (RNAi) WBPaper00024925; (RNAi) WBPaper00027756; (RNAi) WBPaper00029258; 2 more
- C02F5.12: (RNAi) WBPaper00004403; (RNAi) WBPaper00025054
- cdc-6: (RNAi) WBPaper00024497; (RNAi) WBPaper00025054; (RNAi) WBPaper00024925
- dlst-1: (RNAi) WBPaper00005654; (RNAi) WBPaper00006395; (RNAi) WBPaper00025054
- gtf-2H2C: (RNAi) WBPaper00004403; (RNAi) WBPaper00005654; (RNAi) WBPaper00006395; 2 more
- pqn-51: (RNAi) WBPaper00025054
- cee-1: (RNAi) WBPaper00027135
- drp-1: (allele) WB:WBVar00250125; (RNAi) WBPaper00005599; (RNAi) WBPaper00005654; 5 more
- sec-61.A (Translocon Sec61/SecY plug domain-containing protein): (RNAi) WBPaper00004540; (RNAi) WBPaper00005152
- K04C2.8: (RNAi) WBPaper00005599; (RNAi) WBPaper00005654; (RNAi) WBPaper00006395; 1 more
- mtch-1: (RNAi) WBPaper00005654; (RNAi) WBPaper00025054
- dph-3: (RNAi) WBPaper00006395
- atg-9: (RNAi) WBPaper00027160
- bus-8B: (allele) WBPaper00031667
- let-630: (RNAi) WBPaper00004402; (RNAi) WBPaper00024497; (RNAi) WBPaper00025054
- hum-5: (RNAi) WBPaper00044312
- C27D9.1: (RNAi) WBPaper00005599; (RNAi) WBPaper00005654
- tin-9.1: (RNAi) WBPaper00024877
- set-16: (RNAi) WBPaper00004403; (RNAi) WBPaper00005654; (RNAi) WBPaper00006395; 3 more
- vha-1: (RNAi) WBPaper00005654; (RNAi) WBPaper00006395; (RNAi) WBPaper00004341
- Y48A6C.11: (allele) WB:WBVar00144583
- npr-30: (RNAi) WBPaper00004403
- gldi-8: (RNAi) WBPaper00025054; (RNAi) WBPaper00013412
- arx-1: (RNAi) WBPaper00005603; (RNAi) WBPaper00025054; (RNAi) WBPaper00005843; 1 more
- mma-1 (Leucine-rich PPR motif-containing protein, mitochondrial): (RNAi) WBPaper00005654; (RNAi) WBPaper00006395; (RNAi) WBPaper00025054
- bcs-1: (RNAi) WBPaper00005599; (RNAi) WBPaper00025054
- F39B2.3: (RNAi) WBPaper00044312
- C50F4.6: (RNAi) WBPaper00006395; (RNAi) WBPaper00024497; (RNAi) WBPaper00025054; 1 more
- gfi-2: (RNAi) WBPaper00006395; (RNAi) WBPaper00029258
- ndua-5 (putative NADH dehydrogenase): (RNAi) WBPaper00025054
- Y51H7BR.t1: (RNAi) WBPaper00005654
- sym-1: (RNAi) WBPaper00028381
- imb-1: (RNAi) WBPaper00025054; (RNAi) WBPaper00005637; (RNAi) WBPaper00064339
- rle-1: (allele) WBPaper00029081
- gop-2: (RNAi) WBPaper00004403; (RNAi) WBPaper00005599; (RNAi) WBPaper00005654; 2 more
- zyg-1: (allele) WBPaper00003120; (allele) WBPaper00038325; (RNAi) WBPaper00004699; 2 more
- mel-26: (allele) WBPaper00032438; (RNAi) WBPaper00004402; (RNAi) WBPaper00006395; 2 more
- Y106G6H.6: (RNAi) WBPaper00024925
- rig-4: (RNAi) WBPaper00024200
- Y70G10A.3: (RNAi) WBPaper00025054
- ctps-1: (RNAi) WBPaper00005654; (RNAi) WBPaper00006395; (RNAi) WBPaper00025054
- gei-14: (RNAi) WBPaper00024925
- his-14: (RNAi) WBPaper00006395
- acs-1: (allele) WBPaper00040893; (RNAi) WBPaper00004651; (RNAi) WBPaper00006395; 2 more
- T07F10.5: (RNAi) WBPaper00025054
- cogc-3: (RNAi) WBPaper00004540; (RNAi) WBPaper00004651
- plrg-1: (RNAi) WBPaper00005654; (RNAi) WBPaper00006395; (RNAi) WBPaper00025054; 4 more
- his-30: (RNAi) WBPaper00006395
- emb-21: (allele) WBPaper00046507
- spcs-1: (RNAi) WBPaper00004651; (RNAi) WBPaper00064339
- abce-1: (RNAi) WBPaper00004403; (RNAi) WBPaper00005654; (RNAi) WBPaper00025054; 1 more
- klp-15: (RNAi) WBPaper00004402; (RNAi) WBPaper00004540; (RNAi) WBPaper00006395; 3 more
- magu-2: (RNAi) WBPaper00025054
- rbpl-1: (RNAi) WBPaper00004402; (RNAi) WBPaper00006395; (RNAi) WBPaper00025054; 2 more
- F55A11.4: (RNAi) WBPaper00005599
- hum-7: (allele) WBPaper00055566; (RNAi) WBPaper00055566
- coa-4: (RNAi) WBPaper00024925
- F16B4.5: (RNAi) WBPaper00004403; (RNAi) WBPaper00025054
- perm-2: (RNAi) WBPaper00005654
- F53F4.11: (RNAi) WBPaper00024925
- F14H8.t1: (RNAi) WBPaper00030935
- memi-2: (RNAi) WBPaper00029058
- C27D8.1: (RNAi) WBPaper00027135
- VM106R.1 (BTB domain-containing protein): (RNAi) WBPaper00005264
- T10E9.6: (RNAi) WBPaper00006395
- glo-1 (Ras-related protein Rab): (allele) WBPaper00025094
- nmt-1: (RNAi) WBPaper00004403; (RNAi) WBPaper00005654; (RNAi) WBPaper00006395; 1 more
- 21ur-12336: (allele) WBPaper00032244

Phenotype: embryonic lethal
Animals die during embryonic development. In C. elegans, often assayed as refractile eggs that fail to hatch; when applied to large-scale RNAi screens in C. elegans, more than 10% of embryos die.
Identifier: WBPhenotype:0000050
Parent terms: is a lethal; is a embryonic development variant
Child terms with annotated genes: maternal effect lethal emb (193); paralyzed arrested elongation two fold (27); failure to hatch (61); cytokinesis variant emb (286); embryonic lethal late emb (75); early embryonic lethal (1135); embryonic cell patterning variant (4)
